Gene list: PMC8066409 F1
Species: Homo sapiens
Database: Enrichr library PFOCR Pathways 2023
Study: PMC8066409
Set type: genes read from a pathway figure of a published paper
Resource: https://pfocr.wikipathways.org/

Genes (11):
BAX, CGAS, EGFR, EIF2A, IRF3, MAVS, SRC, TBK1, TLR3, TRAF2, TRAF3
